Organism: Homo sapiens
Source: miEAA, NPInter mature

microRNAs (7):
hsa-miR-1249-3p, hsa-miR-339-5p, hsa-miR-34a-3p, hsa-miR-34c-5p, hsa-miR-449a, hsa-miR-449b-3p, hsa-miR-7-2-3p

microRNA set: NONHSAG051569
